Gene list: dyskerin
Species: Homo sapiens
Database: Harmonizome dataset GeneRIF Biological Term Annotations
Set type: biological term
Association: gene-biological term associations from literature-supported statements describing functions of genes
Measurement: association by literature curation

Genes (7):
- NHP2 (NHP2 ribonucleoprotein)
- TP53 (tumor protein p53)
- TERT (telomerase reverse transcriptase)
- TEP1 (telomerase associated protein 1)
- DKC1 (dyskerin pseudouridine synthase 1)
- PTGES3 (prostaglandin E synthase 3)
- TERC (telomerase RNA component)
